Organism: Nakaseomyces glabratus CBS 138
Source: Gene Ontology annotations
Aspect: biological process
Evidence codes: IMP mutant phenotype

Genes annotated directly (1):
- ENA1: acts upstream of or within, IMP PMID:20942808

GO term: sodium ion homeostasis
Any process involved in the maintenance of an internal steady state of sodium ions within an organism or cell.
Identifier: GO:0055078
Parent terms: is a monoatomic cation homeostasis; is a inorganic ion homeostasis
Child terms with annotated genes: intracellular sodium ion homeostasis (1)
